# nephrosclerosis

Organism: Homo sapiens
Source: Harmonizome dataset GeneRIF Biological Term Annotations
Set type: biological term
Association: gene-biological term associations from literature-supported statements describing functions of genes
Measurement: association by literature curation

Genes (11):
MPO ADAMTS13 CYP4A11 BMP7 PTH CCN2 BMP5 ACE2 ACE FGF23 MTHFR
